Organism: Arabidopsis thaliana
Source: Gene Ontology annotations
Aspect: cellular component
Evidence codes: IBA biological aspect of ancestor; IDA direct assay; IEA electronic annotation; IMP mutant phenotype; ISS sequence or structural similarity

Genes annotated directly (9):
- AT3G05430 (Tudor/PWWP/MBT superfamily protein): part of, ISS; IEA
- AT3G09670 (Tudor/PWWP/MBT superfamily protein): part of, IDA PMID:29314758; IBA
- AT3G27860 (Tudor/PWWP/MBT superfamily protein): part of, ISS
- AT3G63270 (nuclease): part of, IMP PMID:22837357; IDA PMID:26642436; IMP PMID:26642436; IBA
- AT5G02950 (Tudor/PWWP/MBT superfamily protein): part of, ISS; IBA
- AT5G27650 (Tudor/PWWP/MBT superfamily protein): part of, IDA PMID:29314758; IEA
- AT5G40340 (Tudor/PWWP/MBT superfamily protein): part of, IDA PMID:29314758; IEA
- FVE (Transducin family protein / WD-40 repeat family protein): part of, IDA PMID:29314758; IEA
- NFC5 (nucleosome/chromatin assembly factor group C5): part of, IDA PMID:29314758; IEA

GO term: ESC/E(Z) complex
A multimeric protein complex that can methylate lysine-27 and lysine-9 residues of histone H3. In Drosophila the core subunits of the complex include ESC, E(Z), CAF1 (NURF-55) and SU(Z)12. In mammals the core subunits of the complex include EED, EZH2, SUZ12 and RBBP4.
Identifier: GO:0035098
Synonyms: Extra Sex Combs/Enhancer of Zeste complex; polycomb repressive complex 2; PRC2 complex
Parent terms: is a PcG protein complex; is a histone methyltransferase complex
